Organism: Canis lupus familiaris
Source: Gene Ontology annotations
Aspect: molecular function
Evidence codes: IBA biological aspect of ancestor; IEA electronic annotation

Genes annotated directly (1):
- TACR1: enables, IBA; IEA

GO term: substance P receptor activity
Combining with substance P, the peptide Arg-Pro-Lys-Pro-Gln-Gln-Phe-Phe-Gly-Leu-Met, to initiate a change in cell activity.
Identifier: GO:0016496
Parent terms: is a tachykinin receptor activity
